Set: REACTOME_MITOCHONDRIAL_TRANSLATION
Species: Homo sapiens
Database: MSigDB 2026.2.Hs, Reactome pathways
Description: Mitochondrial translation
Exact source: R-HSA-5368287

Members (115):
- AURKAIP1 (aurora kinase A interacting protein 1)
- CHCHD1 (coiled-coil-helix-coiled-coil-helix domain containing 1)
- DAP3 (death associated protein 3)
- ERAL1 (Era like 12S mitochondrial rRNA chaperone 1)
- GADD45GIP1 (GADD45G interacting protein 1)
- GFM1 (G elongation factor mitochondrial 1)
- GFM2 (GTP dependent ribosome recycling factor mitochondrial GFM2)
- KGD4 (alpha-ketoglutarate dehydrogenase subunit 4)
- MALSU1 (mitochondrial assembly of ribosomal large subunit 1)
- MIEF1 (mitochondrial elongation factor 1)
- MRPL1 (mitochondrial ribosomal protein L1)
- MRPL10 (mitochondrial ribosomal protein L10)
- MRPL11 (mitochondrial ribosomal protein L11)
- MRPL12 (mitochondrial ribosomal protein L12)
- MRPL13 (mitochondrial ribosomal protein L13)
- MRPL14 (mitochondrial ribosomal protein L14)
- MRPL15 (mitochondrial ribosomal protein L15)
- MRPL16 (mitochondrial ribosomal protein L16)
- MRPL17 (mitochondrial ribosomal protein L17)
- MRPL18 (mitochondrial ribosomal protein L18)
- MRPL19 (mitochondrial ribosomal protein L19)
- MRPL2 (mitochondrial ribosomal protein L2)
- MRPL20 (mitochondrial ribosomal protein L20)
- MRPL21 (mitochondrial ribosomal protein L21)
- MRPL22 (mitochondrial ribosomal protein L22)
- MRPL23 (mitochondrial ribosomal protein L23)
- MRPL24 (mitochondrial ribosomal protein L24)
- MRPL27 (mitochondrial ribosomal protein L27)
- MRPL28 (mitochondrial ribosomal protein L28)
- MRPL3 (mitochondrial ribosomal protein L3)
- MRPL30 (mitochondrial ribosomal protein L30)
- MRPL32 (mitochondrial ribosomal protein L32)
- MRPL33 (mitochondrial ribosomal protein L33)
- MRPL34 (mitochondrial ribosomal protein L34)
- MRPL35 (mitochondrial ribosomal protein L35)
- MRPL36 (mitochondrial ribosomal protein L36)
- MRPL37 (mitochondrial ribosomal protein L37)
- MRPL38 (mitochondrial ribosomal protein L38)
- MRPL39 (mitochondrial ribosomal protein L39)
- MRPL4 (mitochondrial ribosomal protein L4)
- MRPL40 (mitochondrial ribosomal protein L40)
- MRPL41 (mitochondrial ribosomal protein L41)
- MRPL42 (mitochondrial ribosomal protein L42)
- MRPL43 (mitochondrial ribosomal protein L43)
- MRPL44 (mitochondrial ribosomal protein L44)
- MRPL45 (mitochondrial ribosomal protein L45)
- MRPL46 (mitochondrial ribosomal protein L46)
- MRPL47 (mitochondrial ribosomal protein L47)
- MRPL48 (mitochondrial ribosomal protein L48)
- MRPL49 (mitochondrial ribosomal protein L49)
- MRPL50 (mitochondrial ribosomal protein L50)
- MRPL51 (mitochondrial ribosomal protein L51)
- MRPL52 (mitochondrial ribosomal protein L52)
- MRPL53 (mitochondrial ribosomal protein L53)
- MRPL54 (mitochondrial ribosomal protein L54)
- MRPL55 (mitochondrial ribosomal protein L55)
- MRPL57 (mitochondrial ribosomal protein L57)
- MRPL58 (mitochondrial ribosomal protein L58)
- MRPL9 (mitochondrial ribosomal protein L9)
- MRPS10 (mitochondrial ribosomal protein S10)
- MRPS11 (mitochondrial ribosomal protein S11)
- MRPS12 (mitochondrial ribosomal protein S12)
- MRPS14 (mitochondrial ribosomal protein S14)
- MRPS15 (mitochondrial ribosomal protein S15)
- MRPS16 (mitochondrial ribosomal protein S16)
- MRPS17 (mitochondrial ribosomal protein S17)
- MRPS18A (mitochondrial ribosomal protein S18A)
- MRPS18B (mitochondrial ribosomal protein S18B)
- MRPS18C (mitochondrial ribosomal protein S18C)
- MRPS2 (mitochondrial ribosomal protein S2)
- MRPS21 (mitochondrial ribosomal protein S21)
- MRPS22 (mitochondrial ribosomal protein S22)
- MRPS23 (mitochondrial ribosomal protein S23)
- MRPS24 (mitochondrial ribosomal protein S24)
- MRPS25 (mitochondrial ribosomal protein S25)
- MRPS26 (mitochondrial ribosomal protein S26)
- MRPS27 (mitochondrial ribosomal protein S27)
- MRPS28 (mitochondrial ribosomal protein S28)
- MRPS30 (mitochondrial ribosomal protein S30)
- MRPS31 (mitochondrial ribosomal protein S31)
- MRPS33 (mitochondrial ribosomal protein S33)
- MRPS34 (mitochondrial ribosomal protein S34)
- MRPS35 (mitochondrial ribosomal protein S35)
- MRPS5 (mitochondrial ribosomal protein S5)
- MRPS6 (mitochondrial ribosomal protein S6)
- MRPS7 (mitochondrial ribosomal protein S7)
- MRPS9 (mitochondrial ribosomal protein S9)
- MRRF (mitochondrial ribosome recycling factor)
- MT-ATP6 (mitochondrially encoded ATP synthase 6)
- MT-ATP8 (mitochondrially encoded ATP synthase 8)
- MT-CO1 (mitochondrially encoded cytochrome c oxidase I)
- MT-CO2 (mitochondrially encoded cytochrome c oxidase II)
- MT-CO3 (mitochondrially encoded cytochrome c oxidase III)
- MT-CYB (mitochondrially encoded cytochrome b)
- MT-ND1 (mitochondrially encoded NADH dehydrogenase 1)
- MT-ND2 (mitochondrially encoded NADH dehydrogenase 2)
- MT-ND3 (mitochondrially encoded NADH dehydrogenase 3)
- MT-ND4 (mitochondrially encoded NADH dehydrogenase 4)
- MT-ND4L (mitochondrially encoded NADH 4L dehydrogenase)
- MT-ND5 (mitochondrially encoded NADH dehydrogenase 5)
- MT-ND6 (mitochondrially encoded NADH dehydrogenase 6)
- MT-RNR1 (mitochondrially encoded 12S RNA)
- MT-RNR2 (mitochondrially encoded 16S RNA)
- MTFMT (mitochondrial methionyl-tRNA formyltransferase)
- MTIF2 (mitochondrial translational initiation factor 2)
- MTIF3 (mitochondrial translational initiation factor 3)
- MTRES1 (mitochondrial transcription rescue factor 1)
- MTRF1 (mitochondrial translation release factor 1)
- MTRF1L (mitochondrial translation release factor 1 like)
- MTRFR (mitochondrial translation release factor in rescue)
- NDUFAB1 (NADH:ubiquinone oxidoreductase subunit AB1)
- OXA1L (OXA1L mitochondrial inner membrane insertase)
- PTCD3 (pentatricopeptide repeat domain 3)
- TSFM (Ts translation elongation factor, mitochondrial)
- TUFM (Tu translation elongation factor, mitochondrial)
